Monocyte-derived cell, Lung
Homo sapiens, CellMarker 2.0

Papers: CD11b + lung dendritic cells at different stages of maturation induce Th17 or Th2 differentiation. Nature communications 2021 (PMID 34413303)
Tissue: Lung
Condition: normal

Marker genes (2):
- C5AR1 (complement C5a receptor 1): experiment (PMID 34413303)
- FcγRI: experiment (PMID 34413303)
